Obesity
Homo sapiens, Enrichr library GeDiPNet 2023

Set type: genes associated with a disease
Resource: http://gedipnet.bicnirrh.res.in/

Genes (551):
PAX6, BBS12, WNT3A, UGT1A4, PCDH9, PDGFB, HSD11B1, PYY, CTF1, SMAD4, CHD7, IGFBP2, SIM1, ABCC8, RGR, KIDINS220, ARHGEF6, MAP2K5, PRDM16, GAS7, PPARG, NR1I2, NSD1, MKKS, HESX1,
ADIPOQ, PRKAR2B, TUB, SAT1, ZNF41, SERPINE1, BDNF-AS, CASP1, ADRB2, VLDLR, NEUROD1, BCHE, MERTK, SEC16B, CNGA1, PRPF8, DDIT3, SDCCAG8, CPE, HMOX1, RPGR, SOD2, CYCS, KLHL7, LRRN4,
TFRC, TFAP2B, EGF, ESR1, BAZ1B, APPL1, GNAT2, PFKFB3, PRCD, CRYZL2P-SEC16B, USH2A, NRL, PNPLA3, HK2, SLC22A2, FLRT3, PEX11A, ACLY, HSPA5, KLF11, MTCH2, DNMT3A, PRMT7, ARX, SCN1A-AS1,
INPP5E, SLC22A1, KISS1R, SPATA7, GHRLOS, RPE65, TNF, EFNB1, RABEP2, FSCN2, SLC22A3, LRAT, GCK, TMEM43, RAB21, SOX6, COX7C, LIMK1, EML6, ELN, CA4, OGG1, CYB5A, TNFSF4, LDLR,
BBS9, FAIM2, VPS13B, KCTD15, ITGAM, FHL1, FGFR1, PRKCH, ACP5, FTSJ1, SOX10, SOD1, ANOS1, BBS10, SUFU, UCP1, CNR1, HS6ST3, CANT1, PDE4D, SCAPER, CLIP2, INS, IMPG2, NR2E3,
SLC16A7, JMJD1C, TTC8, LINC02465, CCDC141, ETV5, MED12, PTCHD1, WNT4, DMD, COMT, IQSEC2, ADH1B, CTSS, CEP19, ZNF169, RAPGEF3, SEMA3A, ARVCF, GNB3, SDC3, ADNP, IFT140, FGF8, ALB,
TBCE, HADH, NR1I3, TULP1, SUGP1, SUCLA2, MLXIPL, TF, IL17RD, NF2, APC2, HLA-DQB1, TAF1, BRCA2, P2RY11, GCG, ME1, ARL6, CNNM2, SEC24C, FGGY, PNKP, HDAC4, ZNF408, SYNE1,
RLBP1, GABRD, SKI, CIDEA, CASC15, BDNF, POMC, RP9, GLDC, NEK2, BBS2, IFT74, RERE, CD163, MOG, HTR2C, AHR, ROM1, USP27X, TRIM66, KCNJ18, KSR2, AGBL5, FGFR3, MMUT,
CRP, HCRT, CDHR1, PPM1L, MC3R, CTSH, IDH3B, ZFR2, ACSL4, LAS1L, PROK2, UGT1A10, SLC7A14, IGF2, CRB1, MRC1, NCAM2, GTF2I, ACADM, DGKG, MRPS22, ACHE, WDPCP, PROM1, IL1RAPL1,
SOX2, SYNE2, GATA4, RPTOR, CRX, MIR130A, NPY1R, ITPR3, HUWE1, PPARA, UGT1A3, AGRP, TMEM18, GPX1, FAAH, BBS7, HNF4A, ANGPTL4, AIP, PDSS1, ZNF81, GUCA1B, MIR130B, RAP1A, ABCA4,
IRS1, KIF7, FGF17, LINC01122, MYT1L, HNF1A, PMCH, UGT1A7, ALDH1L1, FOXO3, AQP7, MAK, OTX2, PNPLA6, NR0B2, POC5, RAI1, SIRT1, KCNAB2, NPY5R, KCNJ11, TMEM67, ZNF711, ALDH6A1, LZTFL1,
ACACB, UCP3, GHRL, HOXB3, ZFHX3, DHDDS, KCNMA1, FARS2, CA3, CEP290, IDO1, FAM161A, TRIM32, FPGT-TNNI3K, SIRT3, HACE1, CYP19A1, NINJ1, ALG13, LEPR, CYP26B1, PRPF4, PHF6, IL6, FCGR3B,
UGT1A8, ZNF365, RAB39B, SYP, SPG11, APCDD1, BEST1, MEGF8, MRAP2, UFD1, CNGB1, USP8, APOE, SUCLG2, IFT172, UQCRC2, BBS4, BRAF, DLG3, GIPR, AKR1C3, KMT2D, PROKR2, SHOX, PCSK1,
OFD1, FLII, PDE6G, NAMPT, NTRK2, PRPF31, SRY, KIZ, PACS1, RSRC2, LHFPL3, SIN3A, RAB23, NQO1, NRXN1, ARNT2, IMPDH1, WWOX, GNPDA2, ARG1, ETFDH, SH2B1, NRXN3, IFT88, PPARGC1B,
SAG, CYP7A1, EMD, AKAP1, UPF3B, BBIP1, PRKAR1A, PAX5, NEIL1, PTGS2, AFF4, PLIN1, TBX1, GLUL, RP1, HIRA, TCOF1, LINC01524, CD40, TSPAN7, RDH12, PRPH2, SH3KBP1, UGT1A1, TBL2,
PRPF6, CNKSR2, SMARCB1, PHIP, PCARE, GP1BB, FTL, IDH3A, LMNA, LEP, CCL2, AHI1, GPX3, GNAS, STS, GDI1, ECHS1, POLG, REEP6, CEL, WDR11, AKT1, POGZ, CES1, IFT27,
CLCN4, TRPV1, RMST, CEBPA, NIN, STEEP1, UGT1A6, ADRB1, PDE6B, BCDIN3D-AS1, CCDC77, GLRA3, MIR184, AGTR2, H6PD, SLC8A1, ARHGEF18, TOPORS, F2, ICAM1, RFC2, ERMARD, TRAPPC9, ADCY3, FEZF1,
PAK3, UBE3A, TBC1D1, LINC02055, GTF2IRD1, RAP1B, SOCS2-AS1, SEMA4A, CERKL, GH1, PCK1, PPARD, CD68, RREB1, PDX1, MTMR9, TNFRSF1B, CLRN1, ENPP1, CS, ALPK1, MAGEL2, TNNI3K, RHO, EHMT1,
RBP3, NEGR1, CFAP418, TBX3, SHANK3, PTPN1, KDM6A, ACSL1, DDHD2, ADCY9, POU3F4, FRMPD4, DCXR, LINGO2, ATPAF1, ZNF513, WT1, HOXB5, LBP, RPS6KA3, UCP2, FGF21, ARL13B, SCN1A, PAX4,
CACNA1S, CTNNB1, GFPT1, ENTPD6, ZBTB7B, POMGNT1, CYP1B1, ATRX, BBS5, ATP6AP2, ARL3, BLK, HGSNAT, UGT1A9, ARL2BP, NSMF, BBS1, MECP2, MC4R, CARTPT, SLC9A7, CCDC28B, PARP1, KCNH2, FASN,
ACADVL, RBMX, LACTB, DHX38, MYH9, DPYD, EIF2S3, TACR3, TTC28-AS1, PRPF3, RP2, SNRNP200, MIR34A, DUSP6, CPB2, NPC1, CYP2E1, PDE6A, HLA-DRB1, NHLH2, NPHP1, HS6ST1, MKS1, GABRA3, CADM2,
EP300, HMGB2, SPRY4, ALMS1, HOXB-AS3, EYS, UGT1A5, FTO, MIR21, SREBF1, MID2, LRRC53, CUL4B, DEAF1, DCC, KIAA1549, HTR2A, SETD2, TTC28, LPL, HCFC1, SOX3, USP9X, ADRB3, PTEN,
MMP9
